abnormal brain interneuron morphology
Mus musculus, Mouse Genome Informatics, Mammalian Phenotype annotations of single-gene genotypes

any structural anomaly of neurons that exclusively interact with other neurons in the brain; this includes most brain neuronal cell types

Identifier: MP:0004101
Parent terms: is a abnormal brain morphology; is a abnormal neuron morphology

Genes whose perturbation gives this phenotype (37):
- Rora (RAR-related orphan receptor alpha): Rora<tmgc26>/Rora<tmgc26> PMID:20722722
- Chrna7 (cholinergic receptor, nicotinic, alpha polypeptide 7): Chrna7<tm1Bay>/Chrna7<tm1Bay> PMID:24983521
- Iqsec2 (IQ motif and Sec7 domain 2): Iqsec2<em1Frk>/Y PMID:31978606
- Cadps2 (Ca2+-dependent activator protein for secretion 2): Cadps2<tm1Tfr>/Cadps2<tm1Tfr> PMID:17380209
- Tardbp (TAR DNA binding protein): Tardbp<em1Rhbr>/Tardbp<em1Rhbr> PMID:29556029
- Klk8 (kallikrein related-peptidase 8): Klk8<tm1Shio>/Klk8<tm1Shio> PMID:11273653
- Lamp5 (lysosomal-associated membrane protein family, member 5): Lamp5<em1Lmit>/Lamp5<em1Lmit> PMID:35780436
- Phox2b (paired-like homeobox 2b): Phox2b<tm2Jbr>/Phox2b<+> PMID:18198276
- Ppm1h (protein phosphatase 1H (PP2C domain containing)): Ppm1h<tm1Tac>/Ppm1h<+> PMID:34658337; Ppm1h<tm1Tac>/Ppm1h<tm1Tac> PMID:34658337
- Bdnf (brain derived neurotrophic factor): Bdnf<tm1Bail>/Bdnf<tm1Bail> PMID:19293383
- Plaur (plasminogen activator, urokinase receptor): Plaur<tm1Mlg>/Plaur<tm1Mlg> PMID:11343646
- Lhx6 (LIM homeobox protein 6): Lhx6<tm2Vpa>/Lhx6<tm2Vpa> PMID:17376969; Lhx6<tm1Vpa>/Lhx6<tm2Vpa> PMID:22710612; Lhx6<tm2Vpa>/Lhx6<tm2Vpa> PMID:22710612
- Cntnap2 (contactin associated protein-like 2): Cntnap2<tm1Pele>/Cntnap2<tm1Pele> PMID:21962519
- Robo2 (roundabout guidance receptor 2): Robo2<tm1.1Rilm>/Robo2<tm1.1Rilm> PMID:18054781
- Arx (aristaless related homeobox): Arx<tm1.1Jno>/Y PMID:19587282; Arx<tm5Kki>/Y PMID:19605412; Arx<tm1.1Ics>/Y PMID:29659809
- Gsx2 (GS homeobox 2): Gsx2<tm1Ssp>/Gsx2<tm1Ssp> PMID:19208224
- Nhlrc1 (NHL repeat containing 1): Nhlrc1<tm1.2Geno>/Nhlrc1<tm1.2Geno> PMID:22186026
- Dcx (doublecortin): Dcx<tm1.2Ffr>/Y PMID:16571605
- Slc12a5 (solute carrier family 12, member 5): Slc12a5<tm1Dlp>/Slc12a5<tm1Dlp> PMID:12000122
- Mycbp2 (MYC binding protein 2, E3 ubiquitin protein ligase): Mycbp2<tm1.1Adia>/Mycbp2<tm1.1Adia> PMID:17901218
- Satb1 (special AT-rich sequence binding protein 1): Satb1<tm1a(EUCOMM)Hmgu>/Satb1<tm1a(EUCOMM)Hmgu> PMID:23142661
- Tubb2b (tubulin, beta 2B class IIB): Tubb2b<brdp>/Tubb2b<+> PMID:23727838
- Gatad2b (GATA zinc finger domain containing 2B): Gatad2b<tm1a(EUCOMM)Hmgu>/Gatad2b<tm1a(EUCOMM)Hmgu> PMID:38238293; Gatad2b<tm1a(EUCOMM)Hmgu>/Gatad2b<+> PMID:38238293
- Gad1 (glutamate decarboxylase 1): Gad1<tm1.1Rpa>/Gad1<+> PMID:17582330
- Brinp1 (bone morphogenic protein/retinoic acid inducible neural specific 1): Brinp1<tm1Imts>/Brinp1<tm1Imts> PMID:24528488; Brinp1<tm1.1Pib>/Brinp1<tm1.1Pib> PMID:27042284
- Zfp365 (zinc finger protein 365): Zfp365<tm1That>/Zfp365<tm1That> PMID:23912123
- Il6 (interleukin 6): Il6<tm1Kopf>/Il6<tm1Kopf> PMID:19436757
- Pdyn (prodynorphin): Pdyn<tm1(cre)Czer>/Pdyn<tm1(cre)Czer> PMID:17347252
- Lrpap1 (low density lipoprotein receptor-related protein associated protein 1): Lrpap1<tm1Her>/Lrpap1<tm1Her> PMID:10363810
- Lrrk2 (leucine-rich repeat kinase 2): Lrrk2<tm4.1Arte>/Lrrk2<+> PMID:34658337
- Bex3 (brain expressed X-linked 3): Bex3<em1Jjcar>/Bex3<em1Jjcar> PMID:33100228
- Dlx1as (distal-less homeobox 1, antisense): Dlx1as<tm1.1Tlu>/Dlx1as<tm1.1Tlu> PMID:23415800
- Tbr1 (T-box brain transcription factor 1): Tbr1<tm1.1Csbd>/Tbr1<+> PMID:31680851
- Olig1 (oligodendrocyte transcription factor 1): Olig1<tm1(cre)Rth>/Olig1<tm1(cre)Rth> PMID:24507192
- Slitrk4 (SLIT and NTRK-like family, member 4): Slitrk4<tm1.1Jaru>/Y PMID:38736483
- Dgcr8 (DGCR8, microprocessor complex subunit): Dgcr8<Gt(XG058)Byg>/Dgcr8<+> PMID:24101523
- Elp2 (elongator acetyltransferase complex subunit 2): Elp2<em2Bjw>/Elp2<em2Bjw> PMID:33976153
